drug allergy
Homo sapiens, Alliance of Genome Resources disease annotations

An allergic disease that is triggered by a drug.

Identifier: DOID:0060500
Synonyms: Drug Allergies; Drug Hypersensitivities; Drug Hypersensitivity
Parent terms: is a allergic disease; is a Drug-Related Side Effects and Adverse Reactions
Child terms with annotated genes: aspirin allergy (1); poor metabolism of thiopurines (2); aspirin-induced respiratory disease (25); Drug Eruptions (11)
Evidence codes: IAGP association of genotype and phenotype; IDA direct assay

Associated genes (10):
- CYP2C19 (cytochrome P450 family 2 subfamily C member 19): implicated, IAGP PMID:23551241; IAGP PMID:20941486
- GSTM1 (glutathione S-transferase mu 1): implicated, IAGP PMID:11007341
- GSTP1 (glutathione S-transferase pi 1): implicated, IAGP PMID:16297214
- GSTT1 (glutathione S-transferase theta 1): implicated, IAGP PMID:11007341
- HLA-DQA1 (major histocompatibility complex, class II, DQ alpha 1): implicated, IAGP PMID:16836882
- HSPA1L (heat shock protein family A (Hsp70) member 1 like): implicated, IAGP PMID:15024131
- IL1B (interleukin 1 beta): implicated, IAGP PMID:23461376
- IL1RN (interleukin 1 receptor antagonist): implicated, IAGP PMID:23461376
- IL2 (interleukin 2): implicated, IDA PMID:1549655
- KDR (kinase insert domain receptor): implicated, IAGP PMID:20630084

Further genes annotated to more specific terms (35):
CLU, PTGDR2, LTA, SPINK5, HLA-DRB3, HLA-B, PTGER4, TBXA2R, LTC4S, VDR, PTGER3, PTGIR, CACNG6, TAP2, HLA-DRB1, FANCC, ALOX5, CFB, CYSLTR2, NFKBIZ, NUDT15, HLA-DRB4, C3, NOS2, TNF,
HLA-DQB1, CYSLTR1, CCR3, PTGS2, TBX21, TPMT, PTGER2, HLA-A, HSPA1B, IL4
